# TG(22:1(13Z)/18:1(11Z)/22:5(7Z,10Z,13Z,16Z,19Z))

Organism: Homo sapiens
Source: Harmonizome dataset HMDB Metabolites of Enzymes
Set type: metabolite
Association: protein-metabolite associations by manual literature curation
Measurement: association by literature curation

Genes (34):
APOA1 APOA4 APOA5 APOB APOC3 APOE CD36 CEL CES1 CETP CPT1A CPT1B CPT2 DGAT1 DGAT2 LIPA LIPC LIPE LIPF LIPG LPL MGLL MOGAT1 MOGAT2 MOGAT3
MTTP P4HB PLB1 PNLIP PNLIPRP1 PNLIPRP2 PNPLA3 PNPLA4 SLC27A1

Link: http://www.hmdb.ca/metabolites/HMDB51575
